Organism: Homo sapiens
Source: miEAA, miRPathDB GO Molecular function mature

microRNAs (4):
- hsa-miR-26a-2-3p
- hsa-miR-7159-3p
- hsa-miR-26a-1-3p
- hsa-miR-6731-3p

microRNA set: GABA-A receptor activity
